Organism: Homo sapiens
Source: miEAA, miRWalk Diseases mature

microRNAs (1):
- hsa-miR-195-5p

microRNA set: Neointima
